ZNF711 (ZFX family zinc finger ZNF711)
Homo sapiens, ChEA3 tissue library, urinary

Content: genes co-expressed with the factor in samples of this tissue

Co-expressed genes (300):
AC005307.3 ZNF227 FBXL21P ZNF221 ADGRV1 TRMT11 ZNF155 ZNF226 RFX6 GPR151 MDN1 RIF1 ADAMTS20 USP32P2 VWDE ZNF45 MACF1 RTTN TASOR2 KLHL15 PHIP RANBP2 FAM184A BRCA2 BRIP1
TBX18 RP11-313C15.2 IRS4 YTHDC2 PDCD11 SAT1 PRPF39 EFL1P1 DOP1A ZFP30 KNTC1 CCDC144BP NOL4 FANCM SACS DPY19L3 LONRF2 RP11-1152B5.1 SRSF2 NUP155 ZDBF2 CHD1 ZNF529 VWC2L TCERG1
SRSF1 USP45 NR2C1 DUTP2 RBM15 ZNF607 FANCB ASCC3 RFC3 CEP295 PRP4K THOC1 UBE3D EPHA7 DST TUBE1 MTMR7 PRKDC ZNF224 EDRF1 ZNF594 NUP58 SYCP2L CREBZF DGKE
SLF1 MED12L ASPM DDX3X XPO4 RANBP17 RP11-673D15.9 TPP2 SPTBN1 PARPBP MMS22L ZNF8-ERVK3-1 COCH RBM22P4 CEP83 KIF20B CTC-471F3.5 SASS6 SCML1 CPLANE1 MCOLN3 HELLS ZNF181 CEP350 ATAD2
MAP3K7 NDUFB11P1 ZNF780B EIF4A1 POLA1 PTCD3 SRSF10 RP11-478B11.2 KNL1 CENPF BTAF1 RNGTT CHD8 ANAPC1 UBA2 METTL3 DZIP1 HAUS1P3 CTNNB1 CCNT1 RPS15AP11 NCR3LG1 FANCD2 WDR33 RP11-746P2.3
APC GTF3C3 TAS2R15P GEN1 RP11-486G15.1 USP9X SCAND3P1 RP11-22B23.1 RP11-564D11.3 ZNF420 ZNF30 DDX55 TAS2R14 GPR135 ZNF283 RLIM ZNF234 SYT9 GREB1L SDHAP3 EME1 ZSCAN12 RP11-288K12.1 PHB2 FANCI
MPHOSPH9 RP6-24A23.6 CTC-571O20.1 ZUP1 PAX3 SYNE2 G2E3 REV3L TXNDC16 CCDC150 AL133244.1 RAD18 CCDC18 BLM MKI67 OVOL3 CPAP LRP1B ZNF461 TMPO TAS2R64P FAT3 RP11-160A9.3 ZNF569 TAS2R63P
SACK1A SAMM50P1 TRIM9 CCDC138 MTCO1P5 ANKRD36 VPS13A DDX12P CEP290 ZYG11A ETNK1 DNA2 LAP3P1 PMCH PHF3 POLQ ICE1 EYA4 FAM135A EME2 ANKRD36C ZBTB24 ZNF207 FAM106A NAA25
RP11-86K22.1 HACE1 TPR KRR1 DNAJA1P4 FAXC TICRR PANK3 SRSF7 ZNF567 ATG2B TEX15 DDX5 NOC3L ZNF507 SREK1 CCNH EML5 ZNF146 MCM9 OR10AD1 KIF23 POLR3E TAF2 FIRRM
ANKRD26 GTF2H2 ZGRF1 NAA16 WDR36 SMCHD1 ATAD5 RP11-673D15.8 WDR75 KATNBL1P3 RP11-491H9.4 CHRFAM7A CHRNG PRPF40A BCLAF1 MRPS30 CEP78 ZNF222 CENPE SKIC3 CHD4 FRMPD4 RP11-315D16.2 GPR63 GYG1P2
PAXBP1 RP11-210N13.1 AC107982.4 DICER1 TAS2R43 KCNG3 KDM5A PNISR ALMS1 RP11-746P2.6 ANAPC5 NEPNP C2CD5 ZNF573 TNPO1 LRRC45 ZDHHC17 TOP3B MYO19 LIG3 ZNF780A TAS2R20 NSD1 TBC1D32 MYH10
AC117947.1 NOL11 ERCC3 SLFN11 MTOR AC243790.1 GARIN6 MED23 TAS2R46 MCOLN2 SGTB TRAPPC13 ANKRD18A POLE DUS1L NIN HELZ NOP56P2 TAS2R50 MMP21 LRPPRC SMC1A ANKRD36B NIP7P3 TTK
